Organism: Caenorhabditis elegans
Source: WormEnrichr library Coexpression Predicted GO Molecular Function 2018
Set type: genes predicted for the term from their co-expression with genes already linked to it

Genes (104):
aap-1 acl-11 ama-1 ani-1 apc-1 apc-17 athp-2 atl-1 atm-1 bmk-1 cam-1 cbp-1 ceh-44 cku-70 clk-2 cmtr-1 cpsf-1 cyk-3 daf-15 dcr-1 ddb-1 depd-5 dhc-1 dhhc-8 dna-2
dog-1 eel-1 efn-4 egl-27 F23H11.2 F46F11.1 F52C6.3 gcn-2 gei-17 glp-1 gop-1 him-1 hira-1 hmp-2 icp-1 jmjd-1.2 let-363 let-716 lex-1 magi-1 met-2 mre-11 mtk-1 mtm-1 mtm-6
mtr-4 mut-7 nfi-1 nmy-2 npp-10 npp-14 ocrl-1 osm-3 parg-1 parn-1 phf-10 phka-1 phkb-1 pik-1 pole-1 polq-1 prp-8 rad-50 rde-1 rgr-1 rin-1 rme-6 rpb-2 rrf-3 rtel-1
scc-1 scc-3 sdc-3 set-16 sftb-1 sin-3 sinh-1 srgp-1 ssl-1 T16G12.6 taf-1 tag-151 tbc-9 tbcd-1 tbck-1 teg-4 tim-1 toe-1 trr-1 ubr-4 unc-71 vab-1 vps-16 vps-51 Y48B6A.10
Y48C3A.20 ythc-2 znfx-1 zyg-9

Gene set: protein homodimerization activity (GO:0042803)
